Organism: Homo sapiens
Source: Harmonizome dataset GO Biological Process Annotations 2015
Set type: biological process

Genes (460):
AAAS, ABCA1, ABCA12, ABCB6, ABCB7, ABCB9, ABCC11, ABCG2, ACACA, ACACB, ACVR2B, ADA, ADCYAP1, ADORA3, AGFG1, AHCTF1, ALKBH5, ALYREF, AMN, ANXA1, APBA1, AQP1, AQP10, AQP11, AQP3,
AQP6, AQP7, AQP9, ARL6IP5, ATP11B, ATXN2, AZIN2, BDNF, BTK, BUD13, CACNA1A, CACNA1C, CACNB4, CADPS, CALHM1, CAMK2G, CARTPT, CASC3, CBLIF, CD209, CDC40, CDH17, CDK16, CERT1, CHRM5,
CHTOP, CKAP5, CLEC4M, CLN3, CLN8, CPLX1, CPLX3, CPSF1, CPSF2, CPSF3, CPT1A, CPT1B, CPT2, CPTP, CRHR1, CTNS, CUBN, CYB5R4, DDC, DDX19A, DDX19B, DDX25, DDX39A, DDX39B, DHX38,
DISP1, DRD1, EDN1, EDN3, EDNRA, EIF2AK3, EIF4A3, EIF4E, EIF5A, EIF5A2, EIF5AL1, ENY2, EXOC3L1, FAM3B, FCER1A, FCER1G, FFAR1, FKBP1B, FLVCR1, FLVCR2, FMR1, FOLR1, FOLR2, FOLR3, FYTTD1,
G3BP2, GAL, GHRH, GHRHR, GHRL, GHSR, GIPC1, GJA1, GLE1, GLS, GLS2, GPR119, GRM2, HBB, HHEX, HNF1B, HNRNPA1, HNRNPA1L2, HNRNPA2B1, HPX, HRG, HTT, IGF2BP1, IGF2BP2, IGF2BP3,
IL1RN, IL6, ILDR2, IWS1, KCNJ10, KHSRP, KIF5C, LEP, LRPPRC, LTBP4, LY6E, LYN, MAFA, MAGOH, MAGOHB, MC4R, MCM3AP, MECP2, MMP7, MRPL18, MVP, MX2, MYO1C, MYO5A, MYO6,
NCBP1, NCBP2, NDC1, NEUROD1, NFKBIE, NHERF1, NISCH, NOL6, NPFF, NTRK2, NUP107, NUP133, NUP153, NUP155, NUP160, NUP188, NUP205, NUP210, NUP214, NUP35, NUP37, NUP42, NUP43, NUP50, NUP54,
NUP58, NUP62, NUP85, NUP88, NUP93, NUP98, NXF1, NXF3, NXF5, NXT1, NXT2, OAZ3, OCA2, P2RX1, P2RX7, PABPN1, PARK7, PCLO, PDPN, PDX1, PDZK1, PEX3, PHAX, PICK1, PLEKHA8,
PNPT1, POLDIP3, POLR2D, POM121, PPFIA1, PPFIA2, PPFIA3, PPFIA4, PRAF2, PRKAA2, PRKAB2, PRKAG2, PRKN, PSEN1, PTPRN, QKI, RAB11B, RAB11FIP2, RAB11FIP5, RAB1A, RAB3A, RAE1, RANBP17, RANBP2, RAPGEF4,
RBFOX1, RBM8A, RFTN1, RFTN2, RHAG, RHBG, RHCE, RHCG, RHD, RIMS1, RIMS2, RNPS1, RPSA, RTRAF, SARNP, SEC13, SEH1L, SENP2, SERINC1, SERINC2, SERINC3, SERINC5, SH3BP4, SIDT1, SIDT2,
SLBP, SLC11A1, SLC12A2, SLC14A1, SLC14A2, SLC15A1, SLC15A2, SLC15A3, SLC15A4, SLC15A5, SLC16A10, SLC16A12, SLC17A3, SLC17A5, SLC17A6, SLC17A7, SLC17A8, SLC18A1, SLC18A2, SLC18A3, SLC19A1, SLC19A2, SLC19A3, SLC1A1, SLC1A2,
SLC1A3, SLC1A4, SLC1A5, SLC1A6, SLC1A7, SLC22A1, SLC22A12, SLC22A13, SLC22A16, SLC22A2, SLC22A3, SLC22A4, SLC22A5, SLC22A8, SLC23A1, SLC23A2, SLC25A12, SLC25A13, SLC25A15, SLC25A17, SLC25A19, SLC25A20, SLC25A22, SLC25A23, SLC25A24,
SLC25A26, SLC25A29, SLC25A32, SLC25A33, SLC25A36, SLC25A4, SLC25A42, SLC25A5, SLC25A6, SLC28A1, SLC28A2, SLC28A3, SLC29A1, SLC29A2, SLC29A3, SLC29A4, SLC30A8, SLC32A1, SLC35A1, SLC35A2, SLC35A3, SLC35A5, SLC35B1, SLC35B2, SLC35B4,
SLC35D1, SLC35D2, SLC35F3, SLC36A1, SLC36A2, SLC36A3, SLC36A4, SLC38A1, SLC38A10, SLC38A11, SLC38A2, SLC38A3, SLC38A4, SLC38A5, SLC38A6, SLC38A7, SLC38A8, SLC38A9, SLC3A1, SLC3A2, SLC43A1, SLC43A2, SLC44A1, SLC44A2, SLC44A4,
SLC46A1, SLC48A1, SLC52A1, SLC52A2, SLC52A3, SLC5A6, SLC5A7, SLC66A1, SLC6A1, SLC6A11, SLC6A12, SLC6A13, SLC6A14, SLC6A15, SLC6A17, SLC6A18, SLC6A19, SLC6A2, SLC6A20, SLC6A3, SLC6A4, SLC6A5, SLC6A6, SLC6A7, SLC6A8,
SLC6A9, SLC7A1, SLC7A10, SLC7A11, SLC7A13, SLC7A14, SLC7A2, SLC7A3, SLC7A4, SLC7A5, SLC7A6, SLC7A7, SLC7A8, SLC7A9, SMAD2, SMG1, SMG5, SMG6, SMG7, SMPD3, SNAP23, SNAP25, SNCA, SNUPN, SNX19,
SRRM1, SRSF1, SRSF10, SRSF11, SRSF2, SRSF3, SRSF4, SRSF5, SRSF6, SRSF7, SRSF9, STX1A, STXBP1, STXBP3, SUPT6H, SYK, SYT1, TACR2, TAF7, TAP1, TAP2, TAPBP, TCN1, TCN2, TH,
THOC1, THOC2, THOC3, THOC5, THOC6, THOC7, TNKS, TPR, TRPC4, TRPV4, TSC1, TSPAN1, TSPOAP1, TST, U2AF2, UBE2Q1, UNC13B, UPF1, UPF2, UPF3A, UPF3B, UPK3A, VAMP2, VDAC3, VGF,
VIP, XBP1, XK, XPO1, XPO5, XPO7, XPOT, YWHAZ, ZC3H11A, ZC3H3

Gene list: nitrogen compound transport
The directed movement of nitrogen-containing compounds into, out of or within a cell, or between cells, by means of some agent such as a transporter or pore. (Gene Ontology, GO_0071705)
Link: http://amigo.geneontology.org/amigo/term/GO:0071705
